SCARF2
Homo sapiens, Harmonizome dataset Pathway Commons Protein-Protein Interactions

scavenger receptor class F, member 2. The protein encoded by this gene is similar to SCARF1/SREC-I, a scavenger receptor protein that mediates the binding and degradation of acetylated low density lipoprotein (Ac-LDL). This protein has only little activity of internalizing modified low density lipoproteins (LDL), but it can interact with SCARF1 through its extracellular domain. The association of this protein with SCARF1 is suppressed by the presence of scavenger ligands. Alternatively spliced transcript variants encoding distinct isoforms have been reported. [provided by RefSeq, Jul 2008] (NCBI Entrez Gene Database, 91179)

Link: http://www.ncbi.nlm.nih.gov/gene/91179
Set type: interacting protein
Association: protein-protein associations from low-throughput or high-throughput protein-protein interaction data
Measurement: association by data aggregation

Genes (6):
- ABL1 (ABL proto-oncogene 1, non-receptor tyrosine kinase)
- FYN (FYN proto-oncogene, Src family tyrosine kinase)
- GRB2 (growth factor receptor bound protein 2)
- NCK1 (NCK adaptor protein 1)
- SCARF1 (scavenger receptor class F member 1)
- UBC (ubiquitin C)
